Gene list: negative regulation of stem cell differentiation
Species: Homo sapiens
Database: Harmonizome dataset GO Biological Process Annotations 2025
Description: Any process that stops, prevents or reduces the frequency, rate or extent of stem cell differentiation. (Gene Ontology, GO_2000737)
Link: http://amigo.geneontology.org/amigo/term/GO:2000737
Set type: biological process
Association: gene-biological process associations from curated gene annotations
Measurement: association by literature curation

Genes (14):
NOTCH1 HNRNPU ZFP36L2 TCF15 ESRRB NELFB LOC102724023 HES5 YTHDF2 REST N4BP2L2 JAG1 GSK3B TMSB4X
